# NMDA selective glutamate receptor complex

Organism: Homo sapiens
Source: Harmonizome dataset GO Cellular Component Annotations 2023
Set type: cellular component
Association: gene-cellular component associations from curated gene annotations
Measurement: association by literature curation

An assembly of four or five subunits which form a structure with an extracellular N-terminus and a large loop that together form the ligand binding domain. The C-terminus is intracellular. The ionotropic glutamate receptor complex itself acts as a ligand gated ion channel; on binding glutamate, charged ions pass through a channel in the center of the receptor complex. NMDA receptors are composed of assemblies of NR1 subunits (Figure 3) and NR2 subunits, which can be one of four separate gene products (NR2A-D). Expression of both subunits are required to form functional channels. The glutamate binding domain is formed at the junction of NR1 and NR2 subunits. NMDA receptors are permeable to calcium ions as well as being permeable to other ions. Thus NMDA receptor activation leads to a calcium influx into the post-synaptic cells, a signal thought to be crucial for the induction of NMDA-receptor dependent LTP and LTD. (Gene Ontology, GO_0017146)

Genes (8):
- GRIN1 (glutamate ionotropic receptor NMDA type subunit 1)
- GRIN2A (glutamate ionotropic receptor NMDA type subunit 2A)
- GRIN2B (glutamate ionotropic receptor NMDA type subunit 2B)
- GRIN2C (glutamate ionotropic receptor NMDA type subunit 2C)
- GRIN2D (glutamate ionotropic receptor NMDA type subunit 2D)
- GRIN3A (glutamate ionotropic receptor NMDA type subunit 3A)
- GRIN3B (glutamate ionotropic receptor NMDA type subunit 3B)
- PTK2B (protein tyrosine kinase 2 beta)

Link: http://amigo.geneontology.org/amigo/term/GO:0017146
